Organism: Homo sapiens
Source: Harmonizome dataset HMDB Metabolites of Enzymes
Set type: metabolite
Association: protein-metabolite associations by manual literature curation
Measurement: association by literature curation

Genes (34):
APOA1, APOA4, APOA5, APOB, APOC3, APOE, CD36, CEL, CES1, CETP, CPT1A, CPT1B, CPT2, DGAT1, DGAT2, LIPA, LIPC, LIPE, LIPF, LIPG, LPL, MGLL, MOGAT1, MOGAT2, MOGAT3,
MTTP, P4HB, PLB1, PNLIP, PNLIPRP1, PNLIPRP2, PNPLA3, PNPLA4, SLC27A1

Set: TG(18:4(6Z,9Z,12Z,15Z)/o-18:0/20:5(5Z,8Z,11Z,14Z,17Z))
Link: http://www.hmdb.ca/metabolites/HMDB55533
